renal tubule development
Homo sapiens, Gene Ontology annotations

The progression of the renal tubule over time from its formation to the mature form. A renal tubule is a tube that filters, re-absorbs and secretes substances to rid an organism of waste and to play a role in fluid homeostasis.

Identifier: GO:0061326
Parent terms: is a tube development; is a epithelium development; part of renal system development
Child terms with annotated genes: renal tubule morphogenesis (45); nephron tubule development (60)
Aspect: biological process
Evidence codes: IEA electronic annotation; IMP mutant phenotype

Genes annotated directly (2):
- PRICKLE1 (prickle planar cell polarity protein 1): involved in, IEA
- STAT1 (signal transducer and activator of transcription 1): involved in, IMP PMID:20861313

Further genes annotated to more specific terms (61):
ACAT1 AQP1 AQP11 BMP2 BMP4 CALB1 CITED1 COL4A1 DLL1 FGF1 FGF2 FOXD1 GATA3 GDNF GPC3 GREM1 HES1 HES5 HEYL HNF1B HOXA11 HOXD11 HS3ST3A1 HS3ST3B1 IRX1
IRX2 IRX3 JAG1 KIF26B KLHL3 LGR4 LHX1 MEF2C MTSS1 MYC NOG NOTCH1 NOTCH2 NPNT OSR1 PAX2 PAX8 PKD1 PKD2 POU3F3 SALL1 SHH SIX1 SLC22A1 SLC22A6
SOX8 SOX9 TACSTD2 TCF21 TFAP2B TMEM59L UMOD WNK4 WNT11 WNT7B WT1
